# GOMF_SEROTONIN_GATED_MONOATOMIC_CATION_CHANNEL_ACTIVITY

Organism: Homo sapiens
Source: MSigDB 2026.2.Hs, GO molecular function

serotonin-gated monoatomic cation channel activity

Members (5):
HTR3D, HTR3A, HTR3E, HTR3C, HTR3B

Exact source: GO:0022850
